Organism: Homo sapiens
Source: Enrichr library GO Biological Process 2026
Set type: genes annotated to a Gene Ontology biological process
Resource: http://www.geneontology.org/

Genes (18):
APOD, C1QTNF3, ELANE, F2RL1, GSTP1, IL10, IL6, KLF4, LGALS9, LILRB4, MAP2K5, MEFV, MUL1, OAS1, OAS3, SIGIRR, SIRPA, TICAM2

Gene list: Negative Regulation of Chemokine Production (GO:0032682)
